Organism: Caenorhabditis elegans
Source: Gene Ontology annotations
Aspect: molecular function
Evidence codes: IMP mutant phenotype

Genes annotated directly (1):
- sul-1 (Putative extracellular sulfatase Sulf-1 homolog): enables, IMP PMID:21454666

GO term: heparan sulfate 6-sulfotransferase activity
Catalysis of the reaction: alpha-D-glucosaminyl-[heparan sulfate](n) + 3'-phosphoadenylyl sulfate = 6-sulfo-alpha-D-glucosaminyl-[heparan sulfate](n) + adenosine 3',5'-bisphosphate + H+.
Identifier: GO:0017095
Synonyms: heparan sulfate 6-O-sulfotransferase activity; heparan sulphate 6-O-sulphotransferase activity
Parent terms: is a heparan sulfate sulfotransferase activity
